microRNA set: dehydroascorbic acid transmembrane transporter activity
Species: Mus musculus
Database: miEAA, miRPathDB GO Molecular function mature

microRNAs (2):
- mmu-miR-141-3p
- mmu-miR-200a-3p
